ZNF530 (zinc finger protein 530)
Homo sapiens, ChEA3, Enrichr query co-occurrence library

Content: the 300 genes that most often appear with the factor in gene lists submitted for enrichment analysis

Co-occurring genes (296):
EGR1, AURKB, LRIG1, POLR1B, ZNF551, FANCA, ZNF850, CDC6, POLR1G, BRCA2, BIRC5, SLC25A15, GINS1, NCOA3, OIP5, CDC25A, ERCC6L, DLGAP5, XRCC2, HASPIN, MCM10, BHLHE40, EXO1, ZNF304, CENPF,
MCM7, FAM111B, KIF20B, PLK4, MCM4, ZNF134, MCM3, MKI67, DTL, PLK1, CDCA4, ZNF85, CHD6, E2F8, CENPE, RFWD3, CCNE2, TRAIP, KIF23, BUB1B, ZNF416, ZNF256, WDHD1, CHAF1A, STIL,
CHEK2, CDKN3, ORC6, DNA2, ZWINT, BRCA1, CDCA5, CENPH, HJURP, TTF2, CDC7, CHEK1, CDK1, CDCA2, SACK1D, ARHGAP11A, MCM5, SMC2, HMGB2, MRPL36, CENPK, UHRF1, ZNF480, AURKA, ZNF776,
MYBL2, KIF2C, ZNF567, ZNF519, E2F1, TTK, POLA1, KIF11, UBE2T, GINS2, KIF15, FANCB, POPDC1, MIS18A, ZNF829, ZNF772, E2F2, PIGU, POLE, RFC3, BLM, CCNB1, DEPDC1B, RFC4, CHAF1B,
ZNF549, UBE2C, ZIK1, ATAD5, ESPL1, ZNF695, SGO2, WDR76, CLSPN, SKA3, TICRR, KIF14, RAD51, CCNA2, CDCA8, RMI1, CENPM, CENPQ, SKA1, SMC4, ZNF367, ZNF273, FANCD2, ZNF93, NUSAP1,
TOP2A, RACGAP1, TACC3, NCAPG2, NDC80, DDIAS, ZNF701, ZNF83, SHCBP1, CENPI, ESCO2, CEP55, ZNF569, ZWILCH, SCML2, POLE2, MSH2, MMS22L, ZNF100, BARD1, RTKN2, PSRC1, RAD51AP1, UBE2S, FANCI,
SPC24, DSCC1, SGO1, ZNF616, MCM6, TPX2, CENPU, E2F7, SPDL1, ZNF470, GDF15, PXDN, TMPO, PBK, POLK, AUNIP, KNTC1, TCF19, ZNF419, ZNF136, BUB1, RAD54L, PRIM1, LRR1, TRIP13,
ZNF253, ZNF544, DSN1, NUF2, EPRS1, FOXM1, RRM1, PCLAF, MYBL1, ASPM, ECT2, CDC20, HOOK2, ASF1B, TIMELESS, CENPO, RRM2, DHX15, MELK, FGFR1, DPYSL2, VRK1, CPAP, MSH6, INCENP,
FEN1, TEDC2, ZNF570, RBL1, SUV39H2, CDCA7, NDC1, CENPA, MAD2L1, PRC1, MTFR2, CKS2, RECQL4, HELLS, ZNF566, NASP, WDR62, GEMIN5, FIGNL1, NUP155, RNF141, ZNF682, CDT1, POC1A, CCDC138,
CENPV, FOS, CELSR1, PKMYT1, ZNF586, ZNF329, CEP128, LIN9, EXOSC2, KIF18A, TYMS, CADPS2, ZGRF1, ZNF714, NEK2, RFC2, DHX8, KIF4A, ZNF773, DEPDC1, GINS4, H2AX, ZNF107, ZNF607, KNL1,
CIT, HAUS8, GINS3, DNMT1, MYB, SFXN2, ZNF550, ZNF600, NCAPG, CDCA3, SRCAP, MYC, TROAP, CDC45, ZNF420, ZNF559, PASK, NCAPH, CCNB2, GPRIN1, FEM1C, CIP2A, ZNF92, ZNF461, ZNF529,
ZNF613, FANCG, STMN1, FBXO5, ATAD2, SOAT2, CCNF, LMNB1, CENPW, ZNF548, DIAPH3, POLR3K, SASS6, ANLN, SGK1, PTTG1, ABCB1, ZNF239, ZNF266, PDPK1, CKAP2L
